pheromone induced dauer formation defective
Caenorhabditis elegans, WormBase phenotype annotations

Animals do not enter dauer when exposed to chemicals that induce dauer formation in control animals.

Identifier: WBPhenotype:0000131
Parent terms: is a dauer defective; is a pheromone induced dauer formation variant

Genes whose perturbation gives this phenotype (32):
- flp-26 (GGAGEPLAFSPDMLSLRF-amide): (allele) WBPaper00053388
- num-1 (Numb-related protein 1;PID domain-containing protein): (allele) WBPaper00053388
- flp-21 (GLGPRPLRF-amide): (allele) WBPaper00053388
- che-1 (C2H2-type domain-containing protein;Transcription factor che-1): (allele) WBPaper00032073
- D2092.13 (ncRNA): (allele) WBPaper00049337
- 21ur-7573 (ncRNA): (allele) WBPaper00053388
- fbxl-1 (F-box/LRR-repeat protein fbxl-1): (RNAi) WBPaper00046873
- ttbk-3 (non-specific serine/threonine protein kinase): (allele) WBPaper00049337
- ogt-1 (UDP-N-acetylglucosamine--peptide N-acetylglucosaminyltransferase;protein O-GlcNAc transferase): (allele) WBPaper00035502
- ttbk-4 (non-specific serine/threonine protein kinase): (allele) WBPaper00049337
- ins-23 (putative insulin-like peptide alpha-type 3): (allele) WBPaper00053546
- flp-17 (FMRF-Like Peptide): (allele) WBPaper00053388
- daf-37 (G-protein coupled receptor daf-37): (allele) WBPaper00041157
- flp-10 (FMRF-Like Peptide): (allele) WBPaper00053388
- 21ur-12283 (ncRNA): (allele) WBPaper00053388
- scd-2 (ALK tyrosine kinase receptor homolog scd-2): (allele) WBPaper00032073
- sbt-1 (Neuroendocrine protein 7B2): (allele) WBPaper00053388
- cha-1 (Choline O-acetyltransferase): (allele) WBPaper00041267
- flp-1 (SQPNFLRF-amide): (allele) WBPaper00053388
- 21ur-13012 (ncRNA): (allele) WBPaper00032073
- maco-1 (Macoilin): (allele) WBPaper00049337
- strm-1 (Sterol 4-C-methyltransferase strm-1): (allele) WBPaper00034639
- npr-39 (G-protein coupled receptors family 1 profile domain-containing protein): (allele) WBPaper00041267
- flp-11 (SPLDEEDFAPESPLQ-amide): (allele) WBPaper00053388
- qui-1 (Protein qui-1): (allele) WBPaper00049337
- che-12 (Crescerin-like protein che-12): (allele) WBPaper00049337
- hen-1 (HEsitatioN behavior): (allele) WBPaper00032073
- glc-4 (Glutamate-gated ChLoride channel): (allele) WBPaper00041267
- flp-8 (FMRF-Like Peptide): (allele) WBPaper00053388
- flp-25 (FMRF-Like Peptide): (allele) WBPaper00053388
- 21ur-2713 (ncRNA): (allele) WBPaper00053388
- unc-17 (Vesicular acetylcholine transporter unc-17): (allele) WBPaper00041267
